Pericarditis
Homo sapiens, Harmonizome dataset CTD Gene-Disease Associations

A pericardium disease that is characterized by an inflammation of the pericardium and has_symptom chest pain. (Human Disease Ontology, DOID_1787)

Link: http://ctdbase.org/detail.go?type=disease&acc=MESH:D010493
Set type: disease
Association: gene-disease associations by manual literature curation
Measurement: association by literature curation

Genes (112):
PRG4, TNF, BAX, IL6, F3, TP53, IFNG, RELA, BCL2, CASP3, ABCC1, CDKN1A, CCL2, RGS4, VEGFA, PRKCZ, ABCG2, IL10, HMOX1, EGR1, ABCB1, AKT1, RAMP1, TGFB1, TAGLN,
TFF3, SPP1, ANGPT1, GNAI2, SPARC, JUN, GAMT, NR3C1, SOD2, VIM, IL1B, THBS1, ANXA2, KRT18, CAT, GSTM1, CCNG1, KRT8, PRC1, COL18A1, COL3A1, PROC, IL2, EDN1, CYP3A4,
DRD2, MPO, ALB, IGF1, SLC22A7, HINT1, IL12B, GDNF, PPP1R1B, DDIT3, PPARG, CD44, UGT1A1, EGFL6, TAFA5, F2, CTNNB1, CITED2, FGA, HPGD, CBR1, SPON1, PRLR, MAPK3, NAT2,
NOS2, VCAM1, MAPK1, ABCC2, IGFBP5, CRHBP, LMCD1, RGS13, CYP1A2, PCNA, ALDH1A1, PLA2G4A, POSTN, HSD11B2, HTRA1, MVP, FOS, AXL, MFGE8, HSPB1, TNNI3, TFPI, SCD, PARK7, MAP2K2,
BID, RRM2, CCND3, NPY, FAM234B, TGFB2, DRD1, BUB3, METRN, TAP1, ATF3, KPNA2
